Organism: Homo sapiens
Source: miEAA, TransmiR Transcription factors precursor

microRNAs (142):
- hsa-let-7a-2
- hsa-let-7c
- hsa-mir-100
- hsa-mir-10525
- hsa-mir-10526
- hsa-mir-1178
- hsa-mir-12115
- hsa-mir-12118
- hsa-mir-12122
- hsa-mir-12136
- hsa-mir-1236
- hsa-mir-125b-1
- hsa-mir-125b-2
- hsa-mir-1296
- hsa-mir-1302-4
- hsa-mir-1302-5
- hsa-mir-146a
- hsa-mir-151a
- hsa-mir-1908
- hsa-mir-190a
- hsa-mir-192
- hsa-mir-194-2
- hsa-mir-21
- hsa-mir-216a
- hsa-mir-219a-1
- hsa-mir-22
- hsa-mir-2278
- hsa-mir-23b
- hsa-mir-24-1
- hsa-mir-27b
- hsa-mir-3064
- hsa-mir-3122
- hsa-mir-3128
- hsa-mir-3134
- hsa-mir-3142
- hsa-mir-3148
- hsa-mir-3150a
- hsa-mir-3156-2
- hsa-mir-3159
- hsa-mir-3174
- hsa-mir-3183
- hsa-mir-3194
- hsa-mir-3196
- hsa-mir-3197
- hsa-mir-3614
- hsa-mir-3660
- hsa-mir-3666
- hsa-mir-378d-2
- hsa-mir-378h
- hsa-mir-378j
- hsa-mir-3922
- hsa-mir-3934
- hsa-mir-423
- hsa-mir-4258
- hsa-mir-4260
- hsa-mir-4263
- hsa-mir-4287
- hsa-mir-4310
- hsa-mir-4317
- hsa-mir-4435-1
- hsa-mir-4435-2
- hsa-mir-4448
- hsa-mir-4450
- hsa-mir-4471
- hsa-mir-4485
- hsa-mir-4506
- hsa-mir-4645
- hsa-mir-4658
- hsa-mir-4663
- hsa-mir-4669
- hsa-mir-4685
- hsa-mir-4691
- hsa-mir-4782
- hsa-mir-4785
- hsa-mir-4793
- hsa-mir-4796
- hsa-mir-4999
- hsa-mir-5008
- hsa-mir-504
- hsa-mir-5047
- hsa-mir-5088
- hsa-mir-548z
- hsa-mir-549a
- hsa-mir-550a-1
- hsa-mir-550b-1
- hsa-mir-568
- hsa-mir-5692b
- hsa-mir-571
- hsa-mir-584
- hsa-mir-591
- hsa-mir-601
- hsa-mir-606
- hsa-mir-6079
- hsa-mir-6081
- hsa-mir-612
- hsa-mir-6124
- hsa-mir-616
- hsa-mir-6165
- hsa-mir-619
- hsa-mir-625
- hsa-mir-6504
- hsa-mir-6508
- hsa-mir-661
- hsa-mir-6721
- hsa-mir-6728
- hsa-mir-6730
- hsa-mir-6735
- hsa-mir-6749
- hsa-mir-6750
- hsa-mir-6762
- hsa-mir-6769b
- hsa-mir-6776
- hsa-mir-6782
- hsa-mir-6784
- hsa-mir-6787
- hsa-mir-6791
- hsa-mir-6794
- hsa-mir-6814
- hsa-mir-6816
- hsa-mir-6823
- hsa-mir-6825
- hsa-mir-6827
- hsa-mir-6833
- hsa-mir-6840
- hsa-mir-6844
- hsa-mir-6847
- hsa-mir-6872
- hsa-mir-6876
- hsa-mir-6883
- hsa-mir-6888
- hsa-mir-7113
- hsa-mir-7150
- hsa-mir-7844
- hsa-mir-7846
- hsa-mir-7848
- hsa-mir-7850
- hsa-mir-7854
- hsa-mir-7976
- hsa-mir-8076
- hsa-mir-9718
- hsa-mir-9986
- hsa-mir-99a

microRNA set: DAXX
